Organism: Caenorhabditis elegans
Source: WormBase anatomy annotations

Genes expressed here (33):
- acr-5 (Acetylcholine receptor subunit alpha-type acr-5): WBPaper00060815
- cam-1 (Tyrosine-protein kinase receptor cam-1): WBPaper00003851
- ceh-44 (Homeobox protein cut-like ceh-44): WBPaper00060123 | enriched, WBPaper00061340
- ceh-6 (Homeobox protein ceh-6): WBPaper00004617; WBPaper00060123 | enriched, WBPaper00061340
- dop-2 (Dopamine receptor 2): WBPaper00060815
- exc-7 (RRM domain-containing protein): WBPaper00058767
- flp-12 (FMRF-Like Peptide): WBPaper00024197; WBPaper00060815 | enriched, WBPaper00061340
- flp-26 (GGAGEPLAFSPDMLSLRF-amide): WBPaper00060815 | enriched, WBPaper00061340
- frpr-14 (G-protein coupled receptors family 1 profile domain-containing protein): WBPaper00062108 | enriched, WBPaper00061340
- glr-4 (GLutamate Receptor family (AMPA)): WBPaper00004567; WBPaper00060815
- hlh-34 (Helix-loop-helix 34): WBPaper00061914 | enriched, WBPaper00061340
- ida-1 (Receptor-type tyrosine-protein phosphatase-like ida-1): WBPaper00004433 | enriched, WBPaper00061340
- inx-12 (Innexin-12): WBPaper00034741
- lad-2 (Ig-like domain-containing protein;Neuroglian): WBPaper00060815 | enriched, WBPaper00061340
- lgc-57 (Glycine receptor subunit beta-type 4): WBPaper00015370; WBPaper00060815
- lin-11 (Protein lin-11): WBPaper00004906; WBPaper00060815 | uncertain, WBPaper00003025
- lin-41 (Protein lin-41): WBPaper00061922
- madd-4 (Protein madd-4): enriched, WBPaper00061340 | uncertain, WBPaper00040335
- magi-1 (Guanylate kinase;Membrane-associated guanylate kinase, WW and PDZ domain-containing protein 2;PDZ domain-containing protein): WBPaper00034656
- nsy-7 (Transcription factor nsy-7): WBPaper00060123 | enriched, WBPaper00061340
- oig-1 (Immunoglobulin domain-containing protein oig-1): WBPaper00060815
- pdf-1 (Pigment dispersing factor homolog pdf-1): WBPaper00060815 | enriched, WBPaper00061340
- rig-1 (neuRonal IGCAM): enriched, WBPaper00061340 | uncertain, WBPaper00033047
- ser-2 (G-protein coupled receptors family 1 profile domain-containing protein;Tyramine receptor Ser-2): WBPaper00006180; WBPaper00024620
- srg-25 (Serpentine receptor class gamma): uncertain, WBPaper00053510
- srx-113 (7TM GPCR serpentine receptor class x (Srx) domain-containing protein): uncertain, WBPaper00060815
- srx-3 (7TM GPCR serpentine receptor class x (Srx) domain-containing protein): WBPaper00053510
- syg-1 (Ig-like domain-containing protein;Synaptogenesis protein syg-1): uncertain, WBPaper00033047
- tmc-1 (Transmembrane channel-like protein 1): WBPaper00046467
- unc-103 (Cyclic nucleotide-binding domain-containing protein;Potassium voltage-gated channel unc-103): WBPaper00005799
- unc-42 (Homeobox protein unc-42): WBPaper00003555; WBPaper00060123; WBPaper00061549 | enriched, WBPaper00061340
- unc-9 (Innexin;Innexin unc-9): WBPaper00034741
- zag-1 (Zinc finger E-box-binding homeobox protein zag-1): WBPaper00060123 | enriched, WBPaper00061340

Genes expressed here: WBPaper00060123 (12):
ceh-100, ceh-18, ceh-21, ceh-30, ceh-38, ceh-39, ceh-41, ceh-48, ceh-58, ceh-74, ceh-82, ceh-88

Genes expressed here: enriched, WBPaper00061340 (286):
abts-1, abu-15, acp-6, acr-3, aha-1, anoh-2, B0034.5, B0361.4, bath-1, bath-37, BE0003N10.6, ben-1, C02B8.12, C03F11.4, C09D4.2, C10E2.2, C14B4.2, C26B9.6, C31H5.5, C36C5.12, C46H11.2, C48B4.10, C50E3.11, C50F2.5, C50F4.6,
cal-2, calf-1, cbs-2, ccch-2, cdc-50.B, cdka-1, ceh-14, cest-26, cha-1, chdp-1, cla-1, ctbp-1, D1079.1, D2023.3, DH11.5, dlc-5, dos-1, egl-21, end-3, ent-4, eri-6, ets-9, eva-1, F02E11.7, F07A5.4,
F09G8.5, F10E9.10, F13D12.8, F13E9.11, F13H8.1, F15G9.1, F19C6.3, F28E10.1, F28F9.2, F32B4.5, F32B5.2, F32D1.3, F33A8.7, F33E2.10, F34D10.3, F35B12.10, F35H12.6, F38B2.4, F40D4.17, F41H10.1, F42E8.1, F44E2.10, F45C12.9, F45E1.1, F46B6.2,
F46H6.5, F48A9.2, F49D11.4, F54G2.1, F55C12.4, F55D12.5, F56C4.4, F56F10.2, F57B7.2, F57C9.6, far-1, far-2, fbxa-100, fbxa-24, flp-14, flp-27, flp-5, frpr-1, frpr-3, glb-15, glb-23, glt-1, gnrr-7, gpa-7, grl-8,
grl-9, gst-19, gur-4, H01G02.3, H04M03.3, H09F14.1, H10D18.1, his-35, his-37, his-41, his-48, his-62, hmit-1.1, hpo-25, hrg-14, hsp-70, hst-3.2, idpc-2, ifbp-1, inpp-1, K02D3.1, K02F2.5, K05C4.8, K08C9.5, K09C8.9,
kcnl-2, kin-4, lat-1, lgc-38, lin-18, lin-2, lin-33, lin-5, lip-1, lon-2, lron-5, M02D8.2, M03C11.1, M04B2.7, M04C3.5, M05B5.3, M176.5, madf-4, madf-6, magu-3, max-1, mctp-1, mec-12, mek-1, ncs-2,
nhr-211, nlp-14, nlp-18, nlp-19, nlp-21, nlp-41, nlp-50, nlp-8, nmtn-1, nonu-1, npr-13, npr-3, npr-42, npr-7, npr-9, nrsn-1, nssp-1, nssp-15, nssp-16, nssp-18, nssp-22, nssp-30, nssp-42, nssp-43, nssp-45,
nssp-5, nssp-60, nssp-61, nssp-73, nssp-81, ogr-2, pag-3, pamn-1, pap-3, pbo-1, pbo-4, pde-4, pgal-1, pghm-1, plx-2, pqn-18, ptb-1, qui-1, R02D5.1, R04B3.2, R11A5.3, rabi-1, rbf-1, rga-6, ric-4,
rskn-2, sad-1, sax-3, sbt-1, scd-2, scl-26, scrm-2, sem-4, ser-4, shk-1, slo-2, snt-1, snt-3, snt-4, sol-1, sol-2, spp-24, sra-1, srab-3, srh-216, sta-1, sto-4, T02E9.5, T02G5.15, T04A6.1,
T04F8.9, T06F4.1, T10B5.4, T10G3.8, T14B4.3, T19C3.3, T19D12.6, T20B3.14, T23F2.3, T23F2.4, T23F2.5, tab-1, tbc-7, tbx-2, tpan-1, tpra-1, trh-1, trpa-2, ubh-1, ubql-1, ugt-2, unc-104, unc-108, unc-16, unc-30,
unc-36, unc-53, unc-79, unc-80, vab-1, vglu-2, VM106R.1, W01A8.6, W02D9.8, W04A8.4, W07G4.5, W09H1.4, wht-6, Y110A2AL.4, Y113G7B.11, Y17G7B.22, Y32H12A.6, Y39G10AR.15, Y48C3A.5, Y51H4A.1, Y51H4A.8, Y53F4B.43, Y54E10BL.3, Y54H5A.2, Y57G11C.52,
Y73F8A.5, ZC449.4, ZC581.9, ZK131.11, ZK177.1, ZK54.3, ZK546.5, ZK652.8, ZK742.6, ZK816.1, ZK867.2

Structure: AVHL
Neuron, mainly postsynaptic in ventral cord and presynaptic in the ring
Identifier: WBbt:0003849
Parent terms: is a lateral ganglion left neuron; is a head neuron; is a AVH; is a embryonic cell
